Organism: Homo sapiens
Source: miEAA, GO Annotations indirect mature

microRNAs (5):
- hsa-miR-497-5p
- hsa-miR-30a-5p
- hsa-miR-16-5p
- hsa-miR-1-3p
- hsa-miR-375-3p

microRNA set: Intermediate conductance calcium-activated potassium channel activity (GO:0022894)
